Organism: Homo sapiens
Source: miEAA, miRTarBase mature

microRNAs (216):
hsa-let-7a-5p, hsa-let-7b-5p, hsa-let-7c-5p, hsa-let-7d-5p, hsa-let-7e-5p, hsa-let-7f-5p, hsa-let-7g-5p, hsa-let-7i-5p, hsa-miR-106a-5p, hsa-miR-106b-3p, hsa-miR-106b-5p, hsa-miR-1207-5p, hsa-miR-1237-5p, hsa-miR-1250-3p, hsa-miR-1252-5p, hsa-miR-1279, hsa-miR-1296-3p, hsa-miR-1305, hsa-miR-130b-3p, hsa-miR-1321, hsa-miR-152-5p, hsa-miR-153-5p, hsa-miR-155-5p, hsa-miR-17-5p, hsa-miR-1827,
hsa-miR-187-5p, hsa-miR-1909-3p, hsa-miR-191-3p, hsa-miR-203a-3p, hsa-miR-20a-5p, hsa-miR-20b-5p, hsa-miR-2110, hsa-miR-221-3p, hsa-miR-222-3p, hsa-miR-2355-5p, hsa-miR-23a-5p, hsa-miR-23b-5p, hsa-miR-24-3p, hsa-miR-2467-3p, hsa-miR-25-5p, hsa-miR-3065-3p, hsa-miR-3127-3p, hsa-miR-3130-3p, hsa-miR-3141, hsa-miR-3160-5p, hsa-miR-3173-3p, hsa-miR-3179, hsa-miR-3180, hsa-miR-3180-3p, hsa-miR-3184-5p,
hsa-miR-3196, hsa-miR-328-5p, hsa-miR-329-5p, hsa-miR-335-3p, hsa-miR-3609, hsa-miR-3616-3p, hsa-miR-3661, hsa-miR-3684, hsa-miR-3686, hsa-miR-381-5p, hsa-miR-423-5p, hsa-miR-425-5p, hsa-miR-4257, hsa-miR-4269, hsa-miR-4270, hsa-miR-4271, hsa-miR-4428, hsa-miR-4433a-3p, hsa-miR-4433b-3p, hsa-miR-4436b-3p, hsa-miR-4441, hsa-miR-4447, hsa-miR-4458, hsa-miR-4464, hsa-miR-4471,
hsa-miR-4472, hsa-miR-4476, hsa-miR-4481, hsa-miR-4487, hsa-miR-4488, hsa-miR-4500, hsa-miR-4514, hsa-miR-452-3p, hsa-miR-4524a-3p, hsa-miR-4632-5p, hsa-miR-4633-3p, hsa-miR-4649-5p, hsa-miR-4652-3p, hsa-miR-4667-5p, hsa-miR-4688, hsa-miR-4692, hsa-miR-4697-5p, hsa-miR-4700-5p, hsa-miR-4722-5p, hsa-miR-4725-3p, hsa-miR-4731-5p, hsa-miR-4736, hsa-miR-4737, hsa-miR-4739, hsa-miR-4742-5p,
hsa-miR-4743-3p, hsa-miR-4745-5p, hsa-miR-4747-5p, hsa-miR-4748, hsa-miR-4749-3p, hsa-miR-4751, hsa-miR-4756-5p, hsa-miR-4761-3p, hsa-miR-4763-3p, hsa-miR-4768-5p, hsa-miR-4779, hsa-miR-4793-3p, hsa-miR-4796-3p, hsa-miR-488-3p, hsa-miR-500b-3p, hsa-miR-510-5p, hsa-miR-5195-5p, hsa-miR-5196-5p, hsa-miR-519a-3p, hsa-miR-519b-3p, hsa-miR-519c-3p, hsa-miR-519d-3p, hsa-miR-520a-5p, hsa-miR-525-5p, hsa-miR-526b-3p,
hsa-miR-548aa, hsa-miR-548ah-5p, hsa-miR-548ap-3p, hsa-miR-548as-3p, hsa-miR-548at-3p, hsa-miR-548ay-3p, hsa-miR-548t-3p, hsa-miR-548v, hsa-miR-556-3p, hsa-miR-5580-3p, hsa-miR-5681a, hsa-miR-570-3p, hsa-miR-578, hsa-miR-590-3p, hsa-miR-602, hsa-miR-6072, hsa-miR-6077, hsa-miR-615-5p, hsa-miR-631, hsa-miR-634, hsa-miR-635, hsa-miR-637, hsa-miR-6500-5p, hsa-miR-6502-3p, hsa-miR-658,
hsa-miR-6715b-5p, hsa-miR-6721-5p, hsa-miR-6722-3p, hsa-miR-6722-5p, hsa-miR-6729-5p, hsa-miR-6730-5p, hsa-miR-6732-5p, hsa-miR-6735-5p, hsa-miR-6742-5p, hsa-miR-6743-5p, hsa-miR-6752-5p, hsa-miR-6754-5p, hsa-miR-6756-3p, hsa-miR-6756-5p, hsa-miR-6761-5p, hsa-miR-6766-5p, hsa-miR-6769a-5p, hsa-miR-6769b-5p, hsa-miR-6774-5p, hsa-miR-6780b-5p, hsa-miR-6793-5p, hsa-miR-6795-3p, hsa-miR-6795-5p, hsa-miR-6798-5p, hsa-miR-6801-5p,
hsa-miR-6804-5p, hsa-miR-6808-5p, hsa-miR-6816-5p, hsa-miR-6826-3p, hsa-miR-6828-5p, hsa-miR-6833-3p, hsa-miR-6842-5p, hsa-miR-6845-3p, hsa-miR-6846-5p, hsa-miR-6848-5p, hsa-miR-6864-5p, hsa-miR-6871-3p, hsa-miR-6873-3p, hsa-miR-6874-5p, hsa-miR-6876-5p, hsa-miR-6879-5p, hsa-miR-6880-5p, hsa-miR-6885-5p, hsa-miR-6887-3p, hsa-miR-6887-5p, hsa-miR-6891-3p, hsa-miR-6891-5p, hsa-miR-6893-5p, hsa-miR-7106-5p, hsa-miR-7109-5p,
hsa-miR-7110-5p, hsa-miR-7150, hsa-miR-7154-3p, hsa-miR-7515, hsa-miR-765, hsa-miR-766-5p, hsa-miR-7843-5p, hsa-miR-7854-3p, hsa-miR-8059, hsa-miR-8065, hsa-miR-8089, hsa-miR-873-3p, hsa-miR-92a-2-5p, hsa-miR-93-5p, hsa-miR-940, hsa-miR-98-5p

microRNA set: MIDN
